GO term: axonemal central pair projection
Species: Canis lupus familiaris
Database: Gene Ontology annotations
Description: Part of the 9+2 axoneme, that occurs in most motile cilia, consisting of the projections off of the central pair of single microtubules.
Identifier: GO:1990718
Parent terms: is a cellular anatomical structure; part of axonemal central apparatus
Aspect: cellular component
Evidence codes: IEA electronic annotation

Genes annotated directly (1):
- HYDIN (HYDIN axonemal central pair apparatus protein): located in, IEA
